Organism: Homo sapiens
Source: Rat Genome Database disease ontology annotations
Evidence codes: IAGP association of genotype and phenotype

Genes annotated directly (1):
- EIF2B2 (eukaryotic translation initiation factor 2B subunit beta): IAGP from ClinVar; IAGP from OMIM; IAGP from ClinVar PMID:11704758; 4 more

Disease: leukoencephalopathy with vanishing white matter 2
A leukoencephalopathy with vanishing white matter that has material basis in homozygous or compound heterozygous mutation in the EIF2B2 gene on chromosome 14q24.
Identifier: DOID:0070373
Synonyms: VWM2
Parent terms: is a leukoencephalopathy with vanishing white matter
